Organism: Homo sapiens
Source: Enrichr library Rare Diseases GeneRIF Gene Lists
Set type: genes associated with a disease
Resource: https://www.ncbi.nlm.nih.gov/gene/about-generif

Genes (118):
ADA2 ADAMTS13 ADIPOQ AHR AKT1 ATF4 ATM BECN1 BMPR2 BRAF BRCA1 C4A C5 CAV1 CDKN1A CDX2 CFH CTNNB1 CYBB E2F1 EGFR EGLN1 EGLN3 EIF2AK3 EIF2S1
EPAS1 ERBB2 ERN1 ESR1 EZH2 F10 F11 F12 F13A1 F2 F5 F7 F8 FGF2 FGF23 FGFR1 FOXO1 GADD45GIP1 GATA2 GC GDF15 GDF2 GHRL GSTM1 GSTT1
HAMP HIF1A HMGB1 HMOX1 HNF1A HSF1 IFNG IGF1 IGF1R IGFBP3 IL17A IL6 JAK2 KDR KEAP1 KL KLF2 KRAS LEP MAP3K7 MBL2 MIF MIR21 MTHFR MTOR
MYD88 NCF1 NFE2L2 NFKB1 NOX4 NR3C1 PLAUR PPARG PRKAA1 PRKDC PROC PROP1 PROS1 PTEN PTPN1 PTPN11 RB1 RELA RUNX1 SERPINA1 SERPINC1 SERPINE1 SIRT1 SOX2 STAT1
STAT3 TF TGFB1 TGFBR2 TLR2 TLR4 TMPRSS6 TNF TNFSF10 TP53 TRAF2 TRAF3 TSC2 VDR VEGFA VWF XBP1 XIAP

Gene list: Factor 2 deficiency
